GO term: nitrate transmembrane transport
Species: Xenopus tropicalis
Database: Gene Ontology annotations
Description: The directed movement of nitrate into, out of or within a cell, or between cells, by means of some agent such as a transporter or pore.
Identifier: GO:0015706
Parent terms: is a transmembrane transport; is a nitrate import
Aspect: biological process
Evidence codes: ISS sequence or structural similarity

Genes annotated directly (1):
- slc5a8 (solute carrier family 5 member 8, gene 1): acts upstream of or within, ISS
